oral squamous cell carcinoma
Rattus norvegicus, Rat Genome Database disease ontology annotations

An oral cavity cancer that has material basis in squamous cells.

Identifier: DOID:0050866
Synonyms: mouth squamous cell carcinoma; OSCC
Parent terms: is a oral cavity cancer; is a Aerodigestive Tract Squamous Cell Carcinoma
Evidence codes: IEP expression pattern; ISO sequence orthology

Genes annotated directly (101):
- Abl1 (ABL proto-oncogene 1, non-receptor tyrosine kinase): severity, ISO PMID:16676365
- Ada (adenosine deaminase): disease progression, ISO PMID:27221867
- Agap2 (ArfGAP with GTPase domain, ankyrin repeat and PH domain 2): disease progression, ISO PMID:26464646
- Aldh1a1 (aldehyde dehydrogenase 1 family, member A1): ISO PMID:30981761
- Angpt1 (angiopoietin 1): ISO PMID:26044849
- Angpt2 (angiopoietin 2): ISO PMID:26044849
- Arid2 (AT-rich interaction domain 2): disease progression, ISO PMID:31918270
- Arpc1b (actin related protein 2/3 complex, subunit 1B): severity, ISO PMID:26138391
- Atm (ATM serine/threonine kinase): disease progression, ISO PMID:18288488; ISO PMID:29928356
- Atp6v1c1 (ATPase H+ transporting V1 subunit C1): ISO PMID:26984774
- Axin1 (axin 1): ISO PMID:21393552 | disease progression, ISO PMID:17143481
- Axin2 (axin 2): ameliorates, ISO PMID:33046030 | disease progression, ISO PMID:33046030 | susceptibility, ISO PMID:21393552
- Azgp1 (alpha-2-glycoprotein 1, zinc-binding): ISO PMID:29199150; ISO PMID:33564003
- Barhl2 (BarH-like homeobox 2): ISO PMID:27542258
- Bcl2l1 (Bcl2-like 1): ISO PMID:34111459
- Bhlhe41 (basic helix-loop-helix family, member e41): treatment, ISO PMID:27602964
- Birc2 (baculoviral IAP repeat-containing 2): ISO PMID:20967871
- Birc3 (baculoviral IAP repeat-containing 3): ISO PMID:20967871; ISO PMID:29286141 | ameliorates, ISO PMID:21952624 | disease progression, ISO PMID:23852810
- Birc5 (baculoviral IAP repeat-containing 5): ISO PMID:20967871
- Brinp2 (BMP/retinoic acid inducible neural specific 2): ISO PMID:21334929
- Bst2 (bone marrow stromal cell antigen 2): disease progression, ISO PMID:24706327
- Btk (Bruton tyrosine kinase): treatment, ISO PMID:33640903
- Ca12 (carbonic anhydrase 12): disease progression, ISO PMID:22172588
- Calr (calreticulin): ISO PMID:23375593 | exacerbates, ISO PMID:28599487
- Camk2n1 (calcium/calmodulin-dependent protein kinase II inhibitor 1): ISO PMID:30205384
- Cbx2 (chromobox 2): disease progression, ISO PMID:24885002
- Ccl2 (C-C motif chemokine ligand 2): disease progression, IEP PMID:33411841 | susceptibility, ISO PMID:21883707
- Ccr2 (C-C motif chemokine receptor 2): susceptibility, ISO PMID:21883707
- Cdc73 (cell division cycle 73): ISO PMID:24257751
- Cdh1 (cadherin 1): disease progression, ISO PMID:26464646
- Cdkn1a (cyclin-dependent kinase inhibitor 1A): ISO PMID:10873097 | disease progression, ISO PMID:15817070 | susceptibility, ISO PMID:10873097
- Cers1 (ceramide synthase 1): exacerbates, ISO PMID:33753723
- Chaf1b (chromatin assembly factor 1 subunit B): disease progression, ISO PMID:22882088
- Clptm1l (CLPTM1-like): susceptibility, ISO PMID:28025427
- Ctnnd1 (catenin delta 1): disease progression, ISO PMID:26464646
- Cyp1a1 (cytochrome P450, family 1, subfamily a, polypeptide 1): ISO PMID:22660220
- Cyp24a1 (cytochrome P450, family 24, subfamily a, polypeptide 1): susceptibility, ISO PMID:22612324
- Cyp2e1 (cytochrome P450, family 2, subfamily e, polypeptide 1): ISO PMID:22954124
- Daxx (death-domain associated protein): ameliorates, ISO PMID:26205068
- Ddr1 (discoidin domain receptor tyrosine kinase 1): ISO PMID:31253192
- Ddr2 (discoidin domain receptor tyrosine kinase 2): severity, ISO PMID:29945346
- Dnmt3b (DNA methyltransferase 3 beta): ISO PMID:24625449 | disease progression, ISO PMID:24625449
- Dock6 (dedicator of cytokinesis 6): disease progression, ISO PMID:34742001
- Efnb2 (ephrin B2): ISO PMID:26044849
- Egfr (epidermal growth factor receptor): ISO PMID:11673832
- Erbb2 (erb-b2 receptor tyrosine kinase 2): ISO PMID:11673832
- Erbb4 (erb-b2 receptor tyrosine kinase 4): disease progression, ISO PMID:14595263
- Ezh2 (enhancer of zeste 2 polycomb repressive complex 2 subunit): ISO PMID:21697275; ISO PMID:24122997 | susceptibility, ISO PMID:26807327
- Fat1 (FAT atypical cadherin 1): ISO PMID:30624777 | onset, ISO PMID:28435450
- Fgfr3 (fibroblast growth factor receptor 3): ISO PMID:30563911
- Fgfr4 (fibroblast growth factor receptor 4): severity, ISO PMID:20127014
- Flt3 (Fms related receptor tyrosine kinase 3): ISO PMID:32048621
- Fosl2 (FOS like 2, AP-1 transcription factor subunit): ISO PMID:34111459
- Gapdh (glyceraldehyde-3-phosphate dehydrogenase): IEP PMID:27375172
- Gpx1 (glutathione peroxidase 1): exacerbates, ISO PMID:28653098
- Gpx4 (glutathione peroxidase 4): disease progression, ISO PMID:28653098
- Gsk3b (glycogen synthase kinase 3 beta): susceptibility, ISO PMID:21393552
- Gstm1 (glutathione S-transferase mu 1): ISO PMID:14662415 | severity, ISO PMID:22213390
- Gstp1 (glutathione S-transferase pi 1): ISO PMID:16982972
- H2ax (H2A.X variant histone): disease progression, ISO PMID:29928356
- Hes1 (hes family bHLH transcription factor 1): ISO PMID:30624777
- Hp (haptoglobin): ISO PMID:29199150
- Il10 (interleukin 10): susceptibility, ISO PMID:28157558
- Il13ra2 (interleukin 13 receptor subunit alpha 2): ISO PMID:19065664
- Il1b (interleukin 1 beta): disease progression, IEP PMID:33411841
- Il2 (interleukin 2): ISO PMID:10389944
- Il6 (interleukin 6): disease progression, ISO PMID:24625449
- Jun (Jun proto-oncogene, AP-1 transcription factor subunit): ISO PMID:34111459
- Junb (JunB proto-oncogene, AP-1 transcription factor subunit): ISO PMID:28155253
- Kmt2d (lysine methyltransferase 2D): severity, ISO PMID:31660637
- Mcph1 (microcephalin 1): ISO PMID:23472065
- Met (MET proto-oncogene, receptor tyrosine kinase): ISO PMID:20662906
- Mir155 (microRNA 155): ISO PMID:28413645; ISO PMID:29909906 | disease progression, ISO PMID:30194167
- Mir187 (microRNA 187): ISO PMID:27542258
- Mir20a (microRNA 20a): ISO PMID:26781875
- Mir221 (microRNA 221): exacerbates, ISO PMID:21226887
- Mir222 (microRNA 222): disease progression, ISO PMID:31841247 | exacerbates, ISO PMID:21226887
- Mir31 (microRNA 31): treatment, ISO PMID:20233326
- Mthfr (methylenetetrahydrofolate reductase): susceptibility, ISO PMID:16365753
- Naip6 (NLR family, apoptosis inhibitory protein 6): ISO PMID:20967871
- Notch1 (notch receptor 1): ISO PMID:30624777
- Pecam1 (platelet and endothelial cell adhesion molecule 1): ISO PMID:26044849
- Plau (plasminogen activator, urokinase): severity, ISO PMID:15878520
- Plcg1 (phospholipase C, gamma 1): ameliorates, ISO PMID:25085076 | disease progression, ISO PMID:26464646
- Prdx2 (peroxiredoxin 2): ISO PMID:29199150
- Pten (phosphatase and tensin homolog): disease progression, ISO PMID:33109573
- Ptgis (prostaglandin I2 synthase): ISO PMID:30532780
- Ptpn13 (protein tyrosine phosphatase, non-receptor type 13): treatment, ISO PMID:21176871
- Rad21 (RAD21 cohesin complex component): exacerbates, ISO PMID:16416296
- Rela (RELA proto-oncogene, NF-kB subunit): ISO PMID:34111459
- Serpine1 (serpin family E member 1): disease progression, ISO PMID:24999729 | severity, ISO PMID:15878520
- Skp2 (S-phase kinase associated protein 2): ISO PMID:24743017
- Slc7a5 (solute carrier family 7 member 5): severity, ISO PMID:23801167
- Sox2 (SRY-box transcription factor 2): ISO PMID:30981761
- Tert (telomerase reverse transcriptase): susceptibility, ISO PMID:28025427
- Tet2 (tet methylcytosine dioxygenase 2): ISO PMID:24122999
- Tnf (tumor necrosis factor): disease progression, IEP PMID:33411841
- Tp53 (tumor protein p53): ISO PMID:27283772; ISO PMID:34111459
- Ttr (transthyretin): ISO PMID:23784731
- Vegfa (vascular endothelial growth factor A): ISO PMID:26044849
- Wnt11 (Wnt family member 11): susceptibility, ISO PMID:21393552

Shown not to apply (1):
- Cdkn1a : no association, ISO PMID:18251939
